PDCD10
Homo sapiens, Enrichr library BioPlex 2017

Set type: proteins that physically interact with the named protein or belong to its complex
Resource: http://bioplex.hms.harvard.edu/

Genes (19):
- SIKE1 (suppressor of IKBKE 1)
- STK24 (serine/threonine kinase 24)
- GTF2E2 (general transcription factor IIE subunit 2)
- PGCKA1 (PDCD10 and GCKIII kinases associated 1)
- ATP6V1C2 (ATPase H+ transporting V1 subunit C2)
- FGFR1OP2 (FGFR1 oncogene partner 2)
- SNRNP27 (small nuclear ribonucleoprotein U4/U6.U5 subunit 27)
- FAM174A (family with sequence similarity 174 member A)
- SLMAP (sarcolemma associated protein)
- STRN3 (striatin 3)
- STRN (striatin)
- BMP7 (bone morphogenetic protein 7)
- PROSER2 (proline and serine rich 2)
- STK25 (serine/threonine kinase 25)
- CTTNBP2NL (CTTNBP2 N-terminal like)
- STK26 (serine/threonine kinase 26)
- STRIP1 (striatin interacting protein 1)
- TRAF3IP3 (TRAF3 interacting protein 3)
- STRN4 (striatin 4)
